Organism: Homo sapiens
Source: singleCellBase
Tissue: Lung

Markers, PMID 32692579 (6):
- ASCL3 (achaete-scute family bHLH transcription factor 3)
- ATP6V1G3 (ATPase H+ transporting V1 subunit G3)
- CLCNKB (chloride voltage-gated channel Kb)
- FAM24B (family with sequence similarity 24 member B)
- PCP4 (Purkinje cell protein 4)
- RBFOX1 (RNA binding fox-1 homolog 1)

Cell type: Ionocytes, Lung
Papers: Single cell reconstruction of Human basal cell diversity in normal and IPF lung
